Organism: Homo sapiens
Source: DIANA-TarBase v9

Targets supported by HITS-CLIP (86):
ALB ARID1A ATM ATP6V1A ATXN1 BCOR CAMTA1 CASK CEP41 CHN1 CHSY1 CIZ1 CLTC CSTF3 DAPK1 DDHD1 DDX17 DIAPH1 DIP2C EIF3L EIF5 ENAH ENSG00000258653 ENSG00000289517 EOMES
EPC2 ETNK1 FARP1 FAT4 GABPA GALNT7 GPR19 GRM5 GYG1 HNRNPUL2 HOOK3 KIF21A LCOR LOC128125822 LRIG1 MAP1B MAPK14 MDM4 MTMR3 MTMR9 NSD1 NUDC ORC5 PCDH8 PCLO
PLXNA1 PNN POLDIP3 PRDM2 PRPF40A PTBP1 PTP4A1 RAB6B RAPGEF2 RBM41 RBMXL1 RSBN1 RSF1 SAR1B SEL1L SEPT5-GP1BB SEPTIN5 SMARCA1 SMG1 SNX2 SPECC1L SPECC1L-ADORA2A ST8SIA4 TACC2 TGFBR1
THOC2 TMEM106B TRMT9B USP34 WDR37 YME1L1 ZFC3H1 ZFX ZNF30 ZNF410 ZNF644

Targets supported by HITS-CLIP, PAR-CLIP (2):
HNRNPA1, IGF2R

Targets supported by Luciferase Reporter Assay, Western Blot, qPCR (2):
CSNK2A1, P2RX7

Targets supported by PAR-CLIP (25):
- TXNDC11 (thioredoxin domain containing 11)
- FAT1 (FAT atypical cadherin 1)
- TIA1 (TIA1 cytotoxic granule associated RNA binding protein)
- NUCKS1 (nuclear casein kinase and cyclin dependent kinase substrate 1)
- SARAF (store-operated calcium entry associated regulatory factor)
- FEM1C (fem-1 homolog C)
- NNT (nicotinamide nucleotide transhydrogenase)
- SRSF1 (serine and arginine rich splicing factor 1)
- ZNF200 (zinc finger protein 200)
- TIAL1 (TIA1 cytotoxic granule associated RNA binding protein like 1)
- MRPL13 (mitochondrial ribosomal protein L13)
- CDC34 (cell division cycle 34, ubiquitin conjugating enzyme)
- GABARAPL1 (GABA type A receptor associated protein like 1)
- TUBA1B (tubulin alpha 1b)
- CERS2 (ceramide synthase 2)
- PUM1 (pumilio RNA binding family member 1)
- CPS1 (carbamoyl-phosphate synthase 1)
- RARA (retinoic acid receptor alpha)
- ARAF (A-Raf proto-oncogene, serine/threonine kinase)
- FBXO31 (F-box protein 31)
- SDCBP (syndecan binding protein)
- CD46 (CD46 molecule)
- TMEM106C (transmembrane protein 106C)
- MAX (MYC associated transcriptional regulator X)
- MRPL17 (mitochondrial ribosomal protein L17)

microRNA: hsa-miR-216b-5p
